viral exocytosis (GO:0046754)
Homo sapiens, miEAA, GO Annotations indirect mature

microRNAs (81):
hsa-let-7a-5p hsa-let-7b-5p hsa-let-7c-5p hsa-let-7d-5p hsa-let-7e-5p hsa-let-7f-5p hsa-let-7g-5p hsa-let-7i-5p hsa-miR-1243 hsa-miR-1251-3p hsa-miR-1273h-5p hsa-miR-148a-3p hsa-miR-148b-3p hsa-miR-149-3p hsa-miR-152-3p hsa-miR-155-5p hsa-miR-16-1-3p hsa-miR-202-3p hsa-miR-214-3p hsa-miR-219b-3p hsa-miR-223-3p hsa-miR-26b-5p hsa-miR-29b-2-5p hsa-miR-302f hsa-miR-30b-3p
hsa-miR-30c-1-3p hsa-miR-30c-2-3p hsa-miR-3120-5p hsa-miR-3618 hsa-miR-3619-5p hsa-miR-3654 hsa-miR-3661 hsa-miR-3689a-3p hsa-miR-3689b-3p hsa-miR-3689c hsa-miR-378a-3p hsa-miR-378b hsa-miR-378c hsa-miR-378d hsa-miR-378e hsa-miR-378f hsa-miR-378h hsa-miR-378i hsa-miR-3929 hsa-miR-422a hsa-miR-4291 hsa-miR-4458 hsa-miR-4477a hsa-miR-4478 hsa-miR-4500
hsa-miR-4519 hsa-miR-455-3p hsa-miR-4697-3p hsa-miR-4714-5p hsa-miR-4728-5p hsa-miR-485-5p hsa-miR-539-5p hsa-miR-5589-3p hsa-miR-622 hsa-miR-631 hsa-miR-6516-5p hsa-miR-659-3p hsa-miR-665 hsa-miR-6779-5p hsa-miR-6780a-5p hsa-miR-6785-5p hsa-miR-6788-5p hsa-miR-6799-5p hsa-miR-6883-5p hsa-miR-6884-5p hsa-miR-6888-3p hsa-miR-6888-5p hsa-miR-7106-5p hsa-miR-7160-5p hsa-miR-7162-3p
hsa-miR-761 hsa-miR-887-5p hsa-miR-890 hsa-miR-9-5p hsa-miR-934 hsa-miR-98-5p
